Organism: Rattus norvegicus
Source: Rat Genome Database Pathway Ontology annotations
Evidence codes: ISO sequence orthology

Genes annotated directly (7):
- Abcb1a (ATP binding cassette subfamily B member 1A): ISO PMID:22170007
- Cyp1a2 (cytochrome P450, family 1, subfamily a, polypeptide 2): ISO PMID:22170007
- Cyp2c6 (cytochrome P450, family 2, subfamily C, polypeptide 6): ISO PMID:22170007
- Cyp3a2 (cytochrome P450, family 3, subfamily a, polypeptide 2): ISO PMID:22170007
- Cyp3a9 (cytochrome P450, family 3, subfamily a, polypeptide 9): ISO PMID:22170007
- Slco1b2 (solute carrier organic anion transporter family member 1B2): ISO PMID:22170007
- Ugt1a1 (UDP glucuronosyltransferase family 1 member A1): ISO PMID:22170007

Pathway: axitinib pharmacokinetics pathway
The pathway of processing - absorption, distribution, metabolism or elimination - of axitinib, a receptor tyrosine kinase inhibitor used in the treatment of renal cell carcinoma and other tumors. Axitinib is a selective second generation inhibitor of vascular endothelial growth factor receptors 1, 2 and 3. Genetic variations can result in changes in the availability of the drug.
Identifier: PW:0001124
Parent terms: is a axitinib drug pathway
